Organism: Homo sapiens
Source: Harmonizome dataset HPO Gene-Disease Associations
Set type: phenotype
Association: gene-phenotype associations by mapping disease genes to disease phenotypes
Measurement: association by data aggregation

Genes (29):
CHRND ANKRD11 FLNA GDF6 DLL3 FGFR2 HGD SUFU ROR2 NOG PTCH2 PTCH1 IL1RN CHRNG GDF5 CHRNA1 MEOX1 SOX2 SMAD4 SALL4 GDF3 TBX6 PUF60 FLNB RBM8A
HES7 KANSL1 ACVR1 FKRP

Gene set: vertebral fusion
A developmental defect leading to the union of two adjacent vertebrae. (Human Phenotype Ontology, HP_0002948)
Link: http://compbio.charite.de/hpoweb/showterm?id=HP:0002948
